GO term: DNA-directed RNA polymerase activity
Species: Pseudomonas aeruginosa PAO1
Database: Gene Ontology annotations
Description: Catalysis of the reaction: nucleoside triphosphate + RNA(n) = diphosphate + RNA(n+1). Utilizes a DNA template, i.e. the catalysis of DNA-template-directed extension of the 3'-end of an RNA strand by one nucleotide at a time. Can initiate a chain 'de novo'.
Identifier: GO:0003899
Parent terms: is a 5'-3' RNA polymerase activity
Aspect: molecular function
Evidence codes: IBA biological aspect of ancestor; IEA electronic annotation

Genes annotated directly (4):
- rpoB (DNA-directed RNA polymerase subunit beta): contributes to, IBA | enables, IEA
- rpoD (RNA polymerase sigma factor RpoD): enables, IBA
- rpoC (DNA-directed RNA polymerase subunit beta'): contributes to, IBA | enables, IEA
- rpoS (RNA polymerase sigma factor RpoS): enables, IBA

Genes annotated directly: enables, IEA (4):
dnaG rpoA fliA rpoZ
